Organism: Homo sapiens
Source: Harmonizome dataset HMDB Metabolites of Enzymes
Set type: metabolite
Association: protein-metabolite associations by manual literature curation
Measurement: association by literature curation

Genes (34):
APOA1, APOA4, APOA5, APOB, APOC3, APOE, CD36, CEL, CES1, CETP, CPT1A, CPT1B, CPT2, DGAT1, DGAT2, LIPA, LIPC, LIPE, LIPF, LIPG, LPL, MGLL, MOGAT1, MOGAT2, MOGAT3,
MTTP, P4HB, PLB1, PNLIP, PNLIPRP1, PNLIPRP2, PNPLA3, PNPLA4, SLC27A1

Gene list: TG(24:0/22:1(13Z)/22:2(13Z,16Z))
Link: http://www.hmdb.ca/metabolites/HMDB47331
